Organism: Homo sapiens
Source: Rat Genome Database disease ontology annotations
Evidence codes: EXP inferred from experiment; IAGP association of genotype and phenotype

Genes annotated directly (1):
- KCNQ4 (potassium voltage-gated channel subfamily Q member 4): EXP from CTD; IAGP from OMIM; IAGP from ClinVar PMID:10025409; 7 more

Disease: autosomal dominant nonsyndromic deafness 2A
An autosomal dominant nonsyndromic deafness that is characterized by high frequency progressive hearing loss and has material basis in mutation in the KCNQ4 gene on chromosome 1p34.2.
Identifier: DOID:0110558
Synonyms: autosomal dominant deafness 2A; AUTOSOMAL DOMINANT NONSYNDROMIC HEARING LOSS 2A; DFNA2A; DFNA 2 nonsyndromic hearing loss; KCNQ4-related condition
Parent terms: is a autosomal dominant nonsyndromic deafness
